Organism: Mus musculus
Source: Gene Ontology annotations
Aspect: molecular function
Evidence codes: IBA biological aspect of ancestor; IDA direct assay; IEA electronic annotation; ISO sequence orthology; ISS sequence or structural similarity

Genes annotated directly (2):
- Alkbh2 (alkB homolog 2, alpha-ketoglutarate-dependent dioxygenase): enables, IDA PMID:16174769; ISS; IBA; IEA; 1 more
- Alkbh3 (alkB homolog 3, alpha-ketoglutarate-dependent dioxygenase): enables, IDA PMID:16174769

GO term: cytosine C-5 DNA demethylase activity
Catalysis of the reaction: methyl-dCpdG DNA + H2O = dCpdG DNA + methanol. This reaction is the hydrolytic removal of the methyl group on the 5 position of cytosine in DNA.
Identifier: GO:0051747
Synonyms: DNA methyltransferase activity acting on cytosine C-5
Parent terms: is a hydrolase activity; is a DNA demethylase activity
